ZBTB38 (zinc finger and BTB domain containing 38)
Homo sapiens, ChIP-Atlas target genes

Method: ChIP-seq peaks within 1 kb of the transcription start site, averaged over public experiments; at most 1,000 genes are listed

Genes ranked by mean peak score (1000):
NPAS4, IQSEC3, XKR7, INSM2, RPA2, HTR5A, NGDN, RAB37, PAQR9, CPLX2, PTMA, CELSR3, BARHL1, CHGB, PABPN1, RANBP3, WWC2, CASP2, PRDX1, SNAP25, UTP11, GLRA1, ADRA2C, NTSR2, ABCC6,
L1CAM, DHX40, STX16, ZCCHC7, ATXN2L, TCEA2, KBTBD7, KHSRP, BRD2, CENPB, CDC25B, EIF4A3, MTRNR2L2, KATNA1, HECTD1, DUS1L, ATP5F1E, DTD2, HDAC4, YPEL3, PRR14, SAR1B, BANP, MGAT4B, KCNG3,
ZFY, MFF, LEMD3, UNC93B1, TIGD1, EIF4E2, DHRS4L2, RABGGTA, VARS2, RANBP2, SRRM3, RAB32, RAC3, NAPEPLD, C15orf40, TRIM44, GET4, TMEM263, VPS29, RAD9B, PPP1R3F, SLC7A6OS, PRMT7, FAM227B, DTWD1,
TSSC4, AATF, RPL12, LRSAM1, TRIP4, DARS1, RPS7, POLE2, PRKCZ, CDK5RAP1, RPS15A, DDAH2, RFC1, MAPK8IP2, GTF3C3, EPHA10, MED23, OBSL1, NHLRC1, TMED1, CCDC92B, NDUFC2-KCTD14, NDUFC2, BCL7C, RNF130,
TASOR, IKZF3, CTDSPL, H4C12, RAB5IF, MPDU1, LOC100996842, LHFPL5, CCDC88A, H3C6, DYNLT2, ERMARD, HEMK2, TCTA, RHOA, POLR2M, CDIP1, CASC3, SCFD1, LRRC59, SH3YL1, ACP1, STK25, SNRPC, G3BP1,
TCFL5, HNMT, GTF3A, RRP1B, HSF2BP, WTAP, SOD2, SCRT2, PEX3, ADAT2, PTPRS, AAR2, SEMA3B, DCP1A, PSMC4, MTF2, MTRNR2L8, UBE2C, ZNF300, PLEKHM3, FOXN2, PHF11, NOL7, SP1, METTL9,
HEATR5A, LAMP1, USP28, SLC25A21, LUC7L2, FMC1-LUC7L2, FMC1, USPL1, SDHAF3, HMGB1, CLU, RNF43, SLC17A2, CCNL1, ERGIC3, POLR3E, OXSM, NGLY1, GCFC2, FBLN7, NFIL3, KANSL3, DHX8, NSMCE1, CDC73,
SEC14L1, LTV1, HPCA, CAVIN2, ADGRG6, PIGH, ACAD9, CHD1L, ZNF207, CWC25, TRIM74, PITPNM2, EML4, PKP4, WDR11, PET117, KAT14, NUF2, NCOA3, KIF16B, CHRNB2, CSKMT, C11orf98, UBE2Q1, TEFM,
NOC3L, KDM3A, HSPA1L, HSPA1A, TOMM22, WDR35, PTDSS1, PMS2, MTERF3, AIMP2, NCOA5, H2BC3, ZNF23, CFL2, PTPN4, BAIAP2, SND1, POLR2C, GGACT, MRPL44, RBM38, TEX14, RAD51C, MTIF2, RBM28,
OGDHL, USP14, XKR9, LACTB2, SEPSECS, ZNF501, CDK3, NFAT5, TRMT61B, NDUFAF5, ESF1, POLE4, RPTOR, RPL37, EIF2B3, H4C11, BPIFB2, HLCS, NRL, DCAF11, PUM2, EEF2K, ANKAR, MANBAL, HSPA1B,
H2BC17, H2AC17, CCDC39, MOB4, PTP4A2, PTGES3, PGS1, ROMO1, NFS1, FDFT1, CEP295, DDX1, SCRT1, DHDDS, TPRKB, AHI1, PSMF1, ZNF337, E2F6, RNF24, ACTL10, ARL6IP1, TSN, CRLS1, GMCL1,
ZMYND12, PPCS, HAL, CCDC30, ANAPC11, ALYREF, SF3A3, KCNK12, RPL31, IFT38, SNRPB2, FITM2, FIGNL1, SEC14L4, GEMIN5, GORASP2, METTL5, MAPT, EDEM2, TBC1D13, SLC35B3, ARFGAP3, ANK1, LUC7L, UNC80,
PHF3, LRRC37A3, ITPRIPL2, RBM18, MRRF, FOXJ3, GDAP1L1, DSP, EXD2, RTF2, GALK2, STAT3, COMMD1, CCT4, PRKAB2, NSFL1C, TIMMDC1, BUD13, NABP1, ATRN, TAOK2, RGS3, STX18, RMDN2, H4C5,
EIF3M, ATAD2B, GPR146, VTA1, PBLD, NMBR, MED18, HNRNPH3, B3GNT2, CCS, CCDC87, CAMLG, FILIP1L, HOXD1, GTF2H2, NOL11, MTCH2, ANKEF1, NFE2L1, GCA, EXOC7, ARL6, PLCB1, UQCRC1, TACO1,
SNX6, AP3S2, NME1-NME2, NME1, PRKCE, ODC1, THUMPD2, CACYBP, TTPAL, MTERF1, LDAH, IDH3B, FRA10AC1, CMTR2, PCNA, ANKRD36C, NBPF1, FZD5, DDX18, PDE1C, ABCA3, MLX, RAD54L2, HILPDA, GTF2H2C,
RPS15, TRAPPC12, COPS8, ZNF747, CPPED1, ZNF84, WNK2, TMEM242, NEURL2, CTSA, PRSS27, HEY1, GOPC, NFKBIL1, MIPOL1, TAMM41, HMGA1, RNMT, MIMS1, IFT56, HDDC2, GDPD3, EPM2A, ZBTB38, ZFP90,
ICAM1, GOT2, SCAF11, MRPL38, UGGT1, HES6, XPO6, PPP1R3D, FAM217B, SLC44A1, MED1, GTF2H2C_2, EPRS1, DR1, NDUFA12, MRPL21, IGHMBP2, FBXO4, KIAA2013, TBC1D15, POLR2J3, AURKAIP1, TRMU, GDI2, CERS6,
NFE2L2, FANCL, VGF, DDX19A, PMVK, KCTD18, NAGK, RMND5A, ABT1, RPS11, EEF2, YTHDC1, FBLN1, BIRC6, SCAND1, MRPL3, HBQ1, SNX33, MRPS22, SIK2, PKIG, GINS1, XRN2, RPS20, MDC1,
CENPBD1P, OLA1, C17orf75, NAF1, HDAC2, ZNF3, TMEM248, TAF8, SMIM26, IRF9, TSLIG3B, IPO4, BOLA1, ZNF606, PRKRA, PJVK, OXA1L, PHAF1, DMTN, RSAD1, SLC30A6, PGRMC2, HIBCH, ALDOC, ZNF570,
ZNF569, TATDN3, NSL1, NECAP2, TIMM22, LATS1, ATG4D, THUMPD3, GASK1B, AGPS, ZGPAT, GPCPD1, CCDC83, ARFRP1, SARAF, RRN3, PHF20, MPHOSPH6, MNAT1, EZH1, TSFM, PPP1R3C, MAP2K1, DPY19L4, RAD50,
ZSCAN30, RHBDD1, EEA1, CRLF3, ATIC, ACYP2, SNRPB, RSPH3, DLK1, ZSWIM7, TTC19, ZNG1E, ZNG1C, WDR36, TMX4, RBM12, PCMTD2, FBXL19, DNAJC6, CPNE1, TSPAN10, NPLOC4, FAM177A1, TSEN15, RINT1,
FAM162A, MIX23, PTP4A1, MRM3, GLOD4, EIF5A2, NUS1, ASCC3, CCDC107, RRP1, PPP4R3A, HSPE1-MOB4, HSPE1, HSPD1, RTEL1, VAPB, PIGF, MIA2, CRIPT, SNX5, MMP24, MGME1, CTNNB1, CSTF1, AURKA,
HES3, ERLEC1, ASB3, PARL, ELOVL2, WDCP, USP4, SUMF2, TMA16, LSM2, ESCO1, VRK2, ATP5MC2, TCAIM, MMADHC, GTF2H3, EIF2B1, RAPSN, MAP1LC3B, KIAA1958, KCTD5, FBXO31, CUL9, CES3, HSDL2-AS1,
OSBPL8, MFAP3, FAM114A2, WDR45B, OPA1, ADAM17, DNAH14, DCAF10, PTPRN, PGGT1B, PPP1CB, NET1, MRPS23, EFCAB13, SNX17, SNRPD1, INTS12, GSTCD, G6PC3, EIF2B4, PPM1H, NDUFAF1, ERCC5, ZNF518A, TMX3,
COPS7B, CCDC102B, RUSF1, MOCS3, DPM1, SLC35F5, RWDD1, ANKRD36, HSPA9, ASNSD1, ASDURF, STEAP1, XRCC5, IPO7, SETX, ATP6V1B2, DIABLO, ALDH3A2, ACSL3, HM13, H4C3, R3HDM2, ZC3H6, KIAA1586, TUBGCP3,
TPD52, H4C15, H4C14, TMEM230, SACK1D, BFAR, UQCC1, PSMD3, MCM5, LRP2BP, CPEB4, ANKRD37, XRRA1, SPCS2, SECISBP2L, NDUFAB1, EVI5, ARL2BP, ARL14EP, LMCD1, ARL4A, UBA52, ORC4, NUP210, MBD5,
LDHA, SRP54, PPP4R3B, MBIP, ZCWPW1, THAP5, MEPCE, LAMTOR5, CC2D1A, BRME1, ARHGDIA, ADIPOR2, TOP3B, HINT3, ZNF425, ZNF398, TMEM14B, H2BC14, H2AC14, FDPS, SNF8, VPS33A, NCBP2AS2, NCBP2, LOC112694756,
DNAJC2, UCHL5, RO60, MRPS31, MRPL40, HIRA, CLK1, VPS16, SEZ6, PCED1A, COPS6, BTN3A3, BRMS1L, USP37, CNOT9, LIAT1, THEM4, KDM1A, XYLB, XKR4, PPFIA4, NPPB, TMEM170A, LAMB1, GXYLT1,
C5orf63, USP42, TARS3, PTTG1IP, HSD17B1, VPS35L, TVP23B, SRSF11, SAYSD1, TMEM14A, CNPPD1, ACTR5, TTLL4, SCGN, C10orf88, TOMM34, CYB5B, COPS7A, CNPY3, SURF6, TINF2, TEX10, SEH1L, PSMD14, GLO1,
NDUFAF6, KRR1, H4C2, ETS2, EAPP, DRG2, TTI1, RPRD1B, GBE1, RASSF1, KLF11, EXOSC9, WASHC2C, UBOX5, THNSL1, PAFAH2, NUP155, FASTKD5, UBAP2L, CLN5, LTAP1, GFPT1, GCC1, NUDT19, MSH5,
AARS2, RBM34, HBS1L, CISD1, SEC62, ZNF843, FHL2, CTR9, ADNP2, TRMT10C, NDUFS3, KIF15, KIAA1143, KBTBD4, DCP1B, CYB5R4, CITED2, CALR3, C19orf44, ZNF653, ZC3H15, TRAF3, PSMD12, MAN1A1, FRRS1,
ZFYVE27, TMEM106B, RPS6, COX18, ANO10, ABHD5, TPM1, NME6, SLC12A5, LRRC40, WFDC3, TXNDC11, PEX14, DNTTIP1, CALM2, FUS, DPY30, GATAD2A, SUPT3H, SOS1, EBAG9, XTBD1, ZFYVE26, HNRNPF, HAT1,
ZNF587B, TRMT6, RBKS, PIK3R3, MCM8, EIF2D, CMTR1, BABAM2, ARPP19, RMND1, HMGCS1, EPS15L1, DCPH1, NUP153, NUDT15, C6orf89, AP1G2, RHOT2, NOB1, MARCHF7, HAUS6, ATP7B, ALG11, SMAP1, SCN9A,
IARS1, FRG1, CDCA7, ZNF219, STK4, AFTPH, UNC50, DPH7, COA5, ZNF514, TBL3, SYS1, MAGOHB, ZNG1F, PDXDC1, HTRA2, AIP, ZKSCAN8, TM9SF1, JMJD1C, NMNAT1, LZIC, CCDC66, WDR33, MRPL39,
ARL5A, AHCY, WASHC4, USP9X, RPL22L1, NT5C, MRPS5, CCN2, THOC3, SLC25A36, MRTFB, DUS2, DDX28, WDR48, TTC32, SCN11A, RPL27, WDFY1, TNKS2, SPAG16, RGPD8, RGPD6, RGPD5, LARP1, BBS1,
TNFAIP3, TIGD6, PEX2, HMGXB3, VDAC3, TOMM5, MYO1B, EPHX2, RAB4A, PPIG, FAM120B, ATP9B, SEC31A, RNASET2, EPS8, ENO1, DNAJC19, ACTR3, UFL1, TMEM45B, MTX2, G2E3, VPS36, UCHL3, STMP1,
COMMD6, CCDC43, ZNF292, FBXO33, ZSCAN5A, LRRC8B, ZNF721, WIPF2, PIGG, MXD1, ABCC10, SRP68, KRCC1, G6PC1, BRF2, VPS4A, TUT1, TCF12, RPL5, RHEB, PLA2G2E, TRA2B, SEC23A, PLIN2, ARB2A,
ZNF184, MET, KIFC1, C18orf32, XRN1, MMAA, IL1RAP, EFTUD2, DYRK3, DNAAF19, CTSH, C14orf119, ACIN1, OPRM1, MEST, GNE, TRIM33, TMBIM4, PNPT1, NAA20, MCMDC2, GOSR1, DSN1, ZSCAN26, PAH,
NUBP1, DDX46, UCP2, SOWAHC, SLC25A13, SEPTIN10, FAAH, DUS4L-BCAP29, DUS4L, COG5, GTPBP10, ZNG1B, TOB1, PCCA, NDE1, MTHFD2L, MCOLN1, MARF1, ICE2, CEP192, PRPF3, PHF1, FMNL3, FAN1, CBFA2T2,
SURF4, RNASEH1, NPM1, GEMIN7, ATP6V0A1, ZNF410, CRB1, CCT2, ZNF341, PARK7, ARL8B, ZSCAN12, DHRS4, ZSCAN9, TOMM20L, SPOP, LONP2, CRYZL2P-SEC16B, CILK1, ABCC11, ZNF451, TOGARAM1, RPP21, RIOK2, RIOK1
